# cellular response to copper ion

Organism: Candida albicans SC5314
Source: Gene Ontology annotations
Aspect: biological process
Evidence codes: IMP mutant phenotype

Any process that results in a change in state or activity of a cell (in terms of movement, secretion, enzyme production, gene expression, etc.) as a result of a copper ion stimulus.

Genes annotated directly (22):
- NDT80 (transcription factor): acts upstream of or within, IMP PMID:20041210
- SFU1 (Sfu1p): acts upstream of or within, IMP PMID:20041210
- HAP5 (Hap5p): acts upstream of or within, IMP PMID:20041210
- RIM101 (alkaline-responsive transcriptional regulator): acts upstream of or within, IMP PMID:20041210
- INP52: acts upstream of or within, IMP PMID:38776129
- KER1: acts upstream of or within, IMP PMID:40294162
- CAALFM_C102720WA (uncharacterized protein): acts upstream of or within, IMP PMID:20041210
- CRZ2 (Crz2p): acts upstream of or within, IMP PMID:20041210
- INP54: acts upstream of or within, IMP PMID:38776129
- ISW2 (DNA translocase): acts upstream of or within, IMP PMID:20041210
- ZCF31 (Zcf31p): acts upstream of or within, IMP PMID:20041210
- HAP2 (Hap2p): acts upstream of or within, IMP PMID:20041210
- PHO4 (phosphate-sensing transcription factor): acts upstream of or within, IMP PMID:20041210
- CUP2 (Cup2p): acts upstream of or within, IMP PMID:20041210
- INP51 (phosphoinositide 5-phosphatase): acts upstream of or within, IMP PMID:38776129
- HAP31 (Hap31p): acts upstream of or within, IMP PMID:20041210
- SEF2 (Sef2p): acts upstream of or within, IMP PMID:20041210
- TUP1 (chromatin-silencing transcriptional regulator): acts upstream of or within, IMP PMID:20041210
- CPH2 (Cph2p): acts upstream of or within, IMP PMID:20041210
- GZF3 (Gzf3p): acts upstream of or within, IMP PMID:20041210
- SUR7 (Sur7p): acts upstream of or within, IMP PMID:38776129
- SKO1 (Sko1p): acts upstream of or within, IMP PMID:20041210

Identifier: GO:0071280
Synonyms: cellular response to copper
Parent terms: is a response to copper ion; is a cellular response to metal ion
